Organism: Macaca mulatta
Source: Gene Ontology annotations
Aspect: molecular function
Evidence codes: IBA biological aspect of ancestor; IEA electronic annotation

Genes annotated directly (2):
- LACC1 (laccase domain containing 1): enables, IBA; IEA
- MTAP: enables, IEA; IBA

GO term: S-methyl-5-thioadenosine phosphorylase activity
Catalysis of the reaction: 5'-methylthioadenosine + phosphate = adenine + 5-methylthio-D-ribose 1-phosphate.
Identifier: GO:0017061
Synonyms: 5'-methylthioadenosine phosphorylase activity
Parent terms: is a purine-nucleoside phosphorylase activity
